Organism: Homo sapiens
Source: DSigDB
Evidence: PubChem bioassay activity

Targets (4):
- KCNH2 (potassium voltage-gated channel subfamily H member 2): Potency 35.4813 uM
- NFE2L2 (NFE2 like bZIP transcription factor 2): Potency 42.1632 uM
- NR1I2 (nuclear receptor subfamily 1 group I member 2): Potency 12.5893 uM
- TSHR (thyroid stimulating hormone receptor): Potency 25.1189 uM

Compound: dieldrin
